SULFISOXAZOLE
Homo sapiens, DGIdb

Targets (4):
- NR1I2 (nuclear receptor subfamily 1 group I member 2): PharmGKB
- TSHR (thyroid stimulating hormone receptor): DTC
- G6PD (glucose-6-phosphate dehydrogenase): FDA, PharmGKB
- AR (androgen receptor): DTC
